Organism: Mus musculus
Source: Mouse Genome Informatics, Mammalian Phenotype annotations of single-gene genotypes

Genes whose perturbation gives this phenotype (14):
- rgsc1820: rgsc1820/rgsc1820
- Mfsd12 (major facilitator superfamily domain containing 12): Mfsd12<gr>/Mfsd12<gr>
- Kit (Kit proto-oncogene receptor tyrosine kinase): Kit<W-42J>/Kit<+> PMID:7274658; Kit<W>/Kit<W> PMID:17246829; Kit<tm1Bsm>/Kit<tm1Bsm> PMID:10716931; 47 more
- Mitf (melanogenesis associated transcription factor): Mitf<Mi-Crc>/Mitf<Mi-Crc>; Mitf<Mi-H>/Mitf<Mi-H> PMID:11929848; Mitf<Mi-H>/Mitf<Rorp> PMID:11929848; 32 more
- Kitl (kit ligand): Kitl<Sl-17H>/Kitl<Sl-17H>; Kitl<Sl-3R>/Kitl<Sl-12R>; Kitl<Sl-12R>/Kitl<Sl-12R>; 11 more
- Sox10 (SRY (sex determining region Y)-box 10): Sox10<tm3(Sox8)Weg>/Sox10<tm3(Sox8)Weg> PMID:16790476; Sox10<gt>/Sox10<tm1Weg> PMID:25399070
- Atp7a (ATPase, copper transporting, alpha polypeptide): Atp7a<Mo-10H>/Y; Atp7a<Mo-2Btlr>/Y PMID:22869751; Atp7a<Mo-ml>/Y
- Recql4 (RecQ protein-like 4): Recql4<tm1Abe>/Recql4<tm1Abe> PMID:12915449
- a (nonagouti): A<w-34J>/? PMID:8125260; A<w-35J>/? PMID:8125260; A<w-36J>/? PMID:8125260; 7 more
- Pax3 (paired box 3): Pax3<Sp>/Pax3<Sp>
- Arb2a (ARB2 cotranscriptional regulator A): Arb2a<Tg(Tyr)TpNpin>/Arb2a<Tg(Tyr)TpNpin> PMID:29311329
- Blite: Blite/Blite<+>
- Ednrb (endothelin receptor type B): Ednrb<tm2(rtTA)Tilg>/Ednrb<tm3(tetO)Tilg> PMID:10591209; Ednrb<tm1(tTA)Tilg>/Ednrb<tm3(tetO)Tilg> PMID:10591209; Ednrb<tm1Myks>/Ednrb<tm1Myks> PMID:12812796
- Tyr (tyrosinase): Tyr<c-20J>/Tyr<c-20J>; Tyr<c-2J>/Tyr<c-2J> PMID:21968110; Tyr<c-Brd>/Tyr<c-Brd> PMID:10325425; 119 more

Phenotype: absent coat pigmentation
fur or hair is devoid of coloration and appears white
Identifier: MP:0005171
Synonyms: absent hair pigmentation; albino coat; lack of coat pigmentation
Parent terms: is a abnormal coat/hair pigmentation
